# Development: somatic

Organism: Caenorhabditis elegans
Source: WormCat

Genes (122):
- abi-1 (SH3 domain-containing protein)
- acn-1 (Inactive angiotensin-converting enzyme-related protein)
- aff-1 (Cell fusion protein aff-1)
- ain-1 (ALG-1 INteracting protein)
- anc-1 (Calponin-homology (CH) domain-containing protein;KASH domain-containing protein;Nuclear anchorage protein 1)
- ani-1 (Anillin-like protein 1)
- apg-1 (AP-1 complex subunit gamma)
- aph-2 (Nicastrin)
- apl-1 (Amyloid-beta-like protein)
- atx-2 (Ataxin-2 homolog;Sm domain-containing protein)
- bcl-11 (C2H2-type domain-containing protein)
- bcl-7 (BCL7-like protein)
- C05G5.7 (uncharacterized protein)
- C32E12.4 (Ubiquitin carboxyl-terminal hydrolase)
- C47E8.4 (Protein FAM50 homolog)
- C54G4.9 (RAP domain-containing protein)
- cacn-1 (Splicing factor Cactin)
- ceh-32 (Homeobox protein ceh-32)
- cyk-1 (WAPL domain-containing protein)
- D2030.3 (Fanconi anemia group I protein)
- die-1 (C2H2-type domain-containing protein)
- dig-1 (Mesocentin)
- EEED8.3 (lipocalin/fatty-acid binding family protein)
- efn-4 (Ephrin-4)
- egl-13 (HMG box domain-containing protein;Transcription factor egl-13)
- egl-26 (Egg-laying defective protein 26)
- F29B9.5 (Thioredoxin domain-containing protein)
- F31C3.6 (Shavenoid isoform B-like N-terminal domain-containing protein)
- fbl-1 (Fibulin-1)
- figl-1 (AAA domain-containing protein;Fidgetin-like protein 1;Spastin/Vps4 C-terminal domain-containing protein)
- gad-1 (Gastrulation defective protein 1)
- glo-3 (Gut granule LOss)
- gon-14 (HAT C-terminal dimerization domain-containing protein)
- gon-4 (GON-4-like protein)
- gop-2 (GPN-loop GTPase 1)
- gop-3 (SAM50-like protein gop-3)
- grwd-1 (Glutamate-rich WD repeat-containing protein 1)
- hasp-2 (non-specific serine/threonine protein kinase)
- icd-1 (Transcription factor BTF3 homolog)
- icd-2 (Nascent polypeptide-associated complex subunit alpha)
- K03H1.11 (F-box domain-containing protein)
- K04G7.1 (Integrase zinc-binding domain-containing protein)
- kdp-1 (KASH (Klarsicht/ANC-1/Syne Homology) Domain Protein)
- lam-2 (Laminin-like protein lam-2)
- let-383 (uncharacterized protein)
- let-4 (Leucine-rich repeat-containing protein let-4)
- let-522 (uncharacterized protein)
- let-630 (Small ribosomal subunit protein mS39)
- let-756 (Protein let-756)
- let-765 (Protein strawberry notch homolog)
- lex-1 (Tat-binding homolog 7)
- lin-14 (Protein lin-14)
- lin-18 (Inactive tyrosine-protein kinase RYK)
- lin-24 (CABIT domain-containing protein;Immunoglobulin E-set;Iron-sulfur cluster assembly accessory protein)
- lin-29 (C2H2-type domain-containing protein;Zinc finger transcription factor lin-29)
- lin-33 (Ras-associating domain-containing protein)
- lin-36 (Protein lin-36)
- lin-37 (uncharacterized protein)
- lin-40 (DIOX_N domain-containing protein;ELM2 domain-containing protein)
- lin-42 (PAS domain-containing protein;Period protein homolog lin-42)
- lin-56 (Protein lin-56)
- lin-65 (ML domain-containing protein;RING-type domain-containing protein;uncharacterized protein)
- lin-66 (GATA-type domain-containing protein)
- lin-8 (Protein lin-8)
- lin-9 (Protein lin-9)
- mab-21 (Protein male abnormal 21)
- mab-7 (Protein male abnormal 7)
- meg-3 (uncharacterized protein)
- memi-1 (MEiosis-to-MItosis transition associated)
- memi-2 (MEiosis-to-MItosis transition associated)
- memi-3 (MEiosis-to-MItosis transition associated)
- mig-32 (Polycomb group RING finger protein 3 homolog mig-32)
- mlt-10 (Molting protein mlt-10)
- mlt-8 (uncharacterized protein)
- mlt-9 (MAM domain-containing protein)
- neg-1 (Negative Effect on Gut development)
- noah-2 (PAN domain protein)
- nop-1 (Pseudocleavage protein nop-1)
- npp-6 (NUP160 middle TPR domain-containing protein)
- nxf-2 (Nuclear RNA export factor 2)
- pals-26 (Protein containing ALS2cr12 (ALS2CR12) signature)
- pan-1 (P-granule-associated novel protein 1)
- par-1 (Serine/threonine-protein kinase par-1)
- par-3 (PDZ domain-containing protein;Partitioning defective protein 3)
- par-6 (Partitioning defective protein 6)
- pbrm-1 (Bromo domain-containing protein;HMG box domain-containing protein)
- perm-1 (Epimerase domain-containing protein)
- pes-1 (Forkhead box protein pes-1)
- pha-1 (F-box domain-containing protein;FTH domain-containing protein)
- pqn-59 (Prion-like (glutamine/asparagine-rich) domain bearing protein pqn-59)
- pygo-1 (BZIP domain-containing protein;SH3 domain-containing protein)
- R02F2.7 (Myb-binding protein 1A-like protein)
- R05H5.3 (protein-disulfide reductase)
- rig-4 (Protein sidekick homolog)
- sdz-28 (BTB domain-containing protein)
- sdz-6 (SKN-1 Dependent Zygotic transcript)
- sea-2 (Signal element on autosome protein 2)
- sld-5 (DNA replication complex GINS protein SLD5;DNA replication complex GINS protein SLD5 C-terminal domain-containing protein)
- smp-2 (Sema domain-containing protein)
- srz-4 (Serpentine Receptor, class Z)
- sup-36 (SUPpressor)
- T01G5.8 (uncharacterized protein)
- T04D3.5 (uncharacterized protein)
- T19A5.3 (Atrophin-1 multi-domain protein;DUF148 domain-containing protein)
- tcl-2 (T-cell defective protein 2)
- tofu-6 (Embryonic developmental protein tofu-6)
- tost-1 (Protein tost-1)
- tsr-1 (Xpo1 domain-containing protein)
- unc-120 (Serum response factor homolog)
- unc-61 (Septin;Septin-type G domain-containing protein)
- unc-62 (Homeobox protein unc-62)
- unc-83 (KASH domain-containing protein;Nuclear migration protein unc-83)
- utp-14 (Small-subunit processome)
- vab-2 (Ephrin RBD domain-containing protein)
- valv-1 (Cysteine-rich protein 1)
- vang-1 (Vang-like protein)
- ver-4 (Tyrosine-protein kinase receptor ver-4)
- wrt-1 (Warthog protein 1 N-product)
- Y37H9A.5 (uncharacterized protein)
- Y67A10A.3 (uncharacterized protein)
- Y71F9AL.6 (Protein PBN1)
- ZK809.8 (Cardiac phospholamban)
